# mmu-miR-12187-3p

Organism: Mus musculus
Source: DIANA-TarBase v9

Targets supported by HITS-CLIP (32):
Tmem79 Tmem64 Cd4 Itsn2 Casd1 Flot2 Mob1b Gstcd Acsl3 Sema4f Obi1 Rad21 Ccne2 Rasal3 Dnajc16 Ecpas Mlec Notch2 Abhd17c Rapgefl1 Appbp2 Ccnd2 Klf5 Ikzf4 Cd83
Snrpb2 Tnrc6a Dennd4b Dars1 Aloxe3 E130308A19Rik Ier3
